GO term: G protein-coupled GABA receptor complex
Species: Caenorhabditis elegans
Database: Gene Ontology annotations
Description: A protein complex which is capable of G protein-coupled GABA receptor activity. In human, it is usually a heterodimer composed of GABA-B receptor subunits 1 and 2.
Identifier: GO:1902712
Synonyms: G-protein coupled GABA receptor complex
Parent terms: is a G protein-coupled receptor dimeric complex; is a GABA receptor complex
Aspect: cellular component
Evidence codes: NAS non-traceable author statement; TAS traceable author statement

Genes annotated directly (2):
- gbb-1 (G-protein coupled receptors family 3 profile domain-containing protein;Gamma-aminobutyric acid type B receptor subunit 1): part of, NAS PMID:18614679; TAS PMID:18614679
- gbb-2 (Gamma-aminobutyric acid type B receptor subunit 2): part of, NAS PMID:18614679; TAS PMID:18614679
